Relations of Homo sapiens NTF3 in MSigDB transcription factor motif sets, through Pathway Commons

NTF3 has its expression controlled by CDX2; ESRRA; FOXF2; FOXJ1; FOXJ2; FOXL1; FOXO4; FOXQ1; HNF1A; HOXA5; LEF1; ONECUT1; POU3F2; POU6F1; REPIN1; RORA; SF1; SOX5; SRY; TAL1; TBP; TCF3; TEF; UBP1; ZEB1.